# SAGA complex

Organism: Homo sapiens
Source: Harmonizome dataset GO Cellular Component Annotations 2023
Set type: cellular component
Association: gene-cellular component associations from curated gene annotations
Measurement: association by literature curation

A SAGA-type histone acetyltransferase complex that contains Spt8 (in budding yeast) or a homolog thereof; additional polypeptides include Spt group, consisting of Spt7, Spt3, and Spt20/Ada5, which interact with the TATA-binding protein (TBP); the Ada group, consisting of Ada1, Ada2, Ada3, Ada4/Gcn5, and Ada5/Spt20, which is functionally linked to the nucleosomal HAT activity; Tra1, an ATM/PI-3 kinase-related protein that targets DNA-bound activators for recruitment to promoters; the TBP-associated factor (TAF) proteins, consisting of Taf5, Taf6, Taf9, Taf10, and Taf12, which mediate nucleosomal HAT activity and are thought to help recruit the basal transcription machinery. (Gene Ontology, GO_0000124)

Genes (24):
TAF12, ENY2, SUPT7L, KAT2B, ATXN7, USP22, ATXN7L3, SF3B5, SUPT20HL2, SUPT20HL1, TADA2A, TMEM98, TAF9, TAF5L, SF3B3, TRRAP, SGF29, SUPT20H, TAF10, SUPT3H, KAT2A, TADA2B, TAF6L, TADA3

Link: http://amigo.geneontology.org/amigo/term/GO:0000124
